MAFF (MAF bZIP transcription factor F)
Homo sapiens, TFLink, small-scale evidence

Targets (1):
- OXTR (oxytocin receptor): electrophoretic mobility shift assay, inferred by curator [HTRI, TRRUST]; PMID 10527846, 29087512, 22900683
